GI-573605
Homo sapiens, Probes & Drugs

Targets (9):
- ALDH1A1 (aldehyde dehydrogenase 1 family member A1): biochemical pActivity 4.45
- AMPC: biochemical pActivity 4.2
- HPGD (15-hydroxyprostaglandin dehydrogenase): biochemical pActivity 4.55
- HSD17B10 (hydroxysteroid 17-beta dehydrogenase 10): biochemical pActivity 4.6
- KDM4E (lysine demethylase 4E): biochemical pActivity 4.85
- NPC1 (NPC intracellular cholesterol transporter 1): biochemical pActivity 5.45
- PHKA2 (phosphorylase kinase regulatory subunit alpha 2): biochemical pActivity 4.7
- RAB9A (RAB9A, member RAS oncogene family): biochemical pActivity 5.5
- SMN1 (survival of motor neuron 1, telomeric): biochemical pActivity 4.9
